microRNA set: WWTR1-AS1
Species: Homo sapiens
Database: miEAA, NPInter mature

microRNAs (1):
- hsa-miR-106a-3p
